Organism: Homo sapiens
Source: Rat Genome Database disease ontology annotations
Evidence codes: EXP inferred from experiment; IAGP association of genotype and phenotype; IDA direct assay; ISO sequence orthology; ISS sequence or structural similarity

Genes annotated directly (18):
- KCTD7 (potassium channel tetramerization domain containing 7): IAGP from ClinVar; IAGP from ClinVar PMID:22606975; IAGP from ClinVar PMID:22748208; 2 more
- CLCN3 (Cl-/H+ antiporter 3): ISO PMID:12059962
- CTSD (cathepsin D): IAGP from ClinVar PMID:16199547; IAGP from ClinVar PMID:16670177; IAGP from ClinVar PMID:16685649; 7 more
- TPP1 (tripeptidyl peptidase 1): EXP from CTD PMID:10320038; IAGP from ClinVar; IAGP from ClinVar PMID:10330339; 6 more
- ARSG (arylsulfatase G): ISO from OMIA PMID:12951908
- CLN3 (CLN3 lysosomal/endosomal transmembrane protein, battenin): EXP from CTD; IAGP from ClinVar; IAGP from ClinVar PMID:10332042; 13 more
- CLN6 (CLN6 transmembrane ER protein): EXP from CTD PMID:23789114; IAGP from ClinVar; IAGP PMID:11791207; 16 more
- MEFV (MEFV innate immunity regulator, pyrin): IAGP from ClinVar PMID:25741868
- SOD2 (superoxide dismutase 2): IDA PMID:12946273
- ATP13A2 (ATPase cation transporting 13A2): EXP from CTD PMID:22022275
- HSPA5 (heat shock protein family A (Hsp70) member 5): ISO PMID:21094208
- CLN5 (CLN5 lysosomal BMP synthase): IAGP from ClinVar; IAGP from ClinVar PMID:10953198; IAGP from ClinVar PMID:11971870; 16 more
- PPT1 (palmitoyl-protein thioesterase 1): IAGP from ClinVar PMID:10191107; IAGP from ClinVar PMID:10191109; IAGP from ClinVar PMID:10649502; 1 more
- MFSD8 (major facilitator superfamily domain containing 8): IAGP from ClinVar; IAGP from ClinVar PMID:17564970; IAGP from ClinVar PMID:18850119; 1 more
- CTSF (cathepsin F): IAGP from ClinVar; IAGP from ClinVar PMID:16199547
- PPT2 (palmitoyl-protein thioesterase 2): ISO PMID:11717424; ISS from MouseDO
- CLN8 (CLN8 transmembrane ER and ERGIC protein): EXP from CTD PMID:22302580; IAGP from ClinVar; IAGP from ClinVar PMID:10508524; 13 more
- DNAJC5 (DnaJ heat shock protein family (Hsp40) member C5): IAGP from ClinVar PMID:17576681; IAGP from ClinVar PMID:25741868; IAGP from ClinVar PMID:28492532

Further genes annotated to more specific terms (17):
MFN1 SYP GLB1 CLCN6 MAPK1 PPARGC1A GSK3B SMPD1 GFAP GRN RPS6KB1 PARP1 SIRT1 STX6 TFAM MAPK3 FIS1

Disease: neuronal ceroid lipofuscinosis
A group of severe neurodegenerative diseases characterized by intracellular accumulation of autofluorescent wax-like lipid materials (CEROID; LIPOFUSCIN) in neurons. There are several subtypes based on mutations of the various genes, time of disease onset, and severity of the neurological defects such as progressive DEMENTIA; SEIZURES; and visual failure.
Identifier: DOID:14503
Synonyms: Batten Mayou Disease; Ceroid Storage Disease; hereditary ceroid lipofuscinosis; Kuf's disease; Kuf's disease autosomal recessive; Kuf's Diseases
Parent terms: is a Nervous System Heredodegenerative Disorders; is a lipid storage disease
Child terms with annotated genes: neuronal ceroid lipofuscinosis 15 (1); neuronal ceroid lipofuscinosis 4 (1); neuronal ceroid lipofuscinosis 1 (13); neuronal ceroid lipofuscinosis 7 (1); neuronal ceroid lipofuscinosis 8 (1); neuronal ceroid lipofuscinosis 8 northern epilepsy variant (1); neuronal ceroid lipofuscinosis 10 (1); neuronal ceroid lipofuscinosis 2 (2); neuronal ceroid lipofuscinosis 13 (1); neuronal ceroid lipofuscinosis 5 (1); neuronal ceroid lipofuscinosis 6A (8); neuronal ceroid lipofuscinosis 6B (1); neuronal ceroid lipofuscinosis 3 (4); neuronal ceroid lipofuscinosis 11 (1)
